Organism: Homo sapiens
Source: TransmiR v3, ChIP-seq

Level 1: binding at a predicted promoter (32):
- hsa-mir-4793
- hsa-mir-4521
- hsa-mir-10525
- hsa-mir-3159
- hsa-mir-7850
- hsa-mir-6779
- hsa-mir-4530
- hsa-mir-4761
- hsa-mir-9986
- hsa-mir-6797
- hsa-mir-5087
- hsa-mir-4518
- hsa-mir-6090
- hsa-mir-1243
- hsa-mir-5700
- hsa-mir-4485
- hsa-mir-4663
- hsa-mir-181c
- hsa-mir-29c
- hsa-mir-548v
- hsa-mir-181d
- hsa-mir-9902-2
- hsa-mir-4515
- hsa-mir-3646
- hsa-mir-548s
- hsa-mir-12136
- hsa-mir-8082
- hsa-mir-190b
- hsa-mir-29b-2
- hsa-mir-6077
- hsa-mir-3605
- hsa-mir-548j

Level 2: binding at a promoter supported by high-throughput data (11):
- hsa-mir-6804
- hsa-mir-937
- hsa-mir-6816
- hsa-mir-4657
- hsa-mir-6766
- hsa-mir-6803
- hsa-mir-6836
- hsa-mir-1909
- hsa-mir-5692b
- hsa-mir-6802
- hsa-mir-4651

Transcription factor: PRMT1 (protein arginine methyltransferase 1)
